Cell type: Cerebellum, Brain
Species: Mus musculus
Database: singleCellBase
Papers: DISC:a highly scalable and accurate inference of gene expression and structure for single-cell transcriptomes using semi-supervised deep learning
Tissue: Brain

Markers, PMID 32650816 (3):
Pax3, Ntn1, Arap1
